# embryonic gnathal neuromere

Organism: Drosophila melanogaster
Source: Alliance of Genome Resources curated wild-type expression

Neuromere of the embryonic subesophageal ganglion, posterior to the supraesophageal ganglion. There are three of these neuromeres: mandibular, maxillary and labial.

Genes expressed here (2):
- Scr (Sex combs reduced): (embryonic stage 13, immunohistochemistry) PMID:2892760; (embryonic stage 14, immunohistochemistry) PMID:2892760; 2 more
- spas (spastin): (embryonic stage 13, RNA in situ) PMID:12908108

Identifier: FBbt:00001083
Synonyms: embryonic subesophageal neuromere
Parent terms: is a embryonic neuromere; is a gnathal neuromere; part of embryonic gnathal segment; part of presumptive embryonic/larval central nervous system
